# autosomal dominant intellectual developmental disorder 57

Organism: Rattus norvegicus
Source: Rat Genome Database disease ontology annotations
Evidence codes: ISO sequence orthology

An autosomal dominant intellectual developmental disorder that has material basis in heterozygous mutation in the TLK2 gene on chromosome 17q23.

Genes annotated directly (2):
- Tlk2 (tousled-like kinase 2): ISO from OMIM; ISO from ClinVar PMID:25741868
- Auts2 (activator of transcription and developmental regulator AUTS2): ISO from ClinVar PMID:25205402

Identifier: DOID:0061031
Synonyms: autosomal dominant mental retardation 57; INTELLECTUAL DISABILITY, AUTOSOMAL DOMINANT 57; MRD57
Parent terms: is a autosomal dominant intellectual developmental disorder
